Heloderma suspectum cinctum: curated Gene Ontology annotations
Source: UniProt-GOA
Evidence codes: EXP inferred from experiment

extracellular region (cellular component, GO:0005576)
- C6EVG7 (Natriuretic and helokinestatin peptides): located in, EXP PMID:19837656
